lyase
Homo sapiens, Harmonizome dataset GeneRIF Biological Term Annotations

Set type: biological term
Association: gene-biological term associations from literature-supported statements describing functions of genes
Measurement: association by literature curation

Genes (25):
ACLY, ADSL, ALKBH1, APEX1, ASL, CYB5A, CYP17A1, GABPB1, HACL1, HMGCL, HMGCLL1, MAPK14, NEIL1, NPL, OGG1, POLB, POLL, POLQ, ROCK1, RPS3, SCLY, SGPL1, SPHK1, XRCC5, XRCC6
